visceral leishmaniasis
Homo sapiens, Harmonizome dataset DISEASES Text-mining Gene-Disease Association Evidence Scores

A leishmaniasis that is the most severe form of the disease caused by protozoan parasites of the Leishmania genus, resulting in the infection of the internal organs such as liver, spleen and bone marrow. The symptoms include fever, weight loss, and an enlarged spleen and liver. (Human Disease Ontology, DOID_9146)

Set type: disease
Association: gene-disease associations from automated text-mining of biomedical literature
Measurement: association by text-mining

Genes (187):
PKD2L1, KRT39, CD4, MON2, ERMARD, IL10, PGD, MICAL2, FAM120B, PHF10, NELFCD, NOS2, EZR, TNF, LONP1, IL4, ALB, SLC11A1, HAMP, LHCGR, ATP6V0B, LMLN, TGFB1, PSMB1, NUTF2,
MGAT4C, IFIT5, LRRC25, ARG1, TNP1, GPI, RRAGC, IFNG, IL2, DYNC1LI1, MAF1, TCHH, FABP9, FOXP3, ATP5MC3, TLR2, ATP5MC1, TIMELESS, MRC1, GSX1, CSF2, CD79A, CCL21, ATP5MC2, DECR1,
APOE, RPS3A, ODC1, DOHH, TBX21, GPD1, ATP6V0C, IFNGR1, CXCL10, ANXA5, RPS6KA5, MBL2, TLR9, CCL16, CYLD, RACK1, CCL4, CCL1, CCL5, UQCRFS1, DHFR, TSPO, CCL24, CTLA4, DUSP6,
FDFT1, MAPK1, ARHGEF19, BDKRB2, LECT2, ZNF79, PIKFYVE, CSN2, CXCR4, MAP3K8, KCNAB2, CRP, CCR5, IDH2, CLEC4M, SERPINA5, CD1D, SRM, STAT1, DBT, ATP2A3, CCL19, CAT, PRF1, DNAH8,
CCL2, XDH, PEPD, IRF1, WDHD1, GOT2, ZBTB17, RELB, FASLG, TLR4, SRI, TMPRSS13, G6PD, IREB2, ABCE1, STIP1, IL27, VIL1, CD28, PGLYRP1, ENTPD2, CCR3, CXCR2, CCL3, B4GALT6,
SPAG7, TNFSF14, SKP1, IL4R, LAMP2, AKR1A1, HSPA1L, PPA1, TLR7, KRT84, STAT6, MGAM, ALYREF, TBP, HDAC11, LPO, CD209, SNORA29, CCR7, AURKAIP1, SLC17A5, STX11, CD40, ADA, SRGN,
IL2RB, GPANK1, THY1, MDH1, GOT1, IL6, LMAN1, YES1, C1QA, HLA-B, TOP1, DFFB, IL18, MYD88, MAZ, STAT4, ACAP3, AKR7A2, HLA-G, CXCL3, TREH, LY75, UPRT, CTRL, PDPN,
PDXK, UNC13D, CSN1S1, GZMB, CTSL, ABO, CCL26, CD5, CD86, IRF2, SHC4, LPA
